# ENCAINIDE

Organism: Homo sapiens
Source: Probes & Drugs

Targets (17):
- HTR2C (5-hydroxytryptamine receptor 2C): biochemical pActivity 6.09
- SCN7A (sodium voltage-gated channel alpha subunit 7): blocker; drug target
- SCN3A (sodium voltage-gated channel alpha subunit 3): blocker; drug target
- SCN4A (sodium voltage-gated channel alpha subunit 4): blocker; drug target
- KCNH2 (potassium voltage-gated channel subfamily H member 2): biochemical pActivity 5.62
- SCN1A (sodium voltage-gated channel alpha subunit 1): blocker; drug target
- SCN9A (sodium voltage-gated channel alpha subunit 9): blocker; drug target
- SCN11A (sodium voltage-gated channel alpha subunit 11): blocker; drug target
- DRD1 (dopamine receptor D1): biochemical pActivity 4.57
- OPRK1 (opioid receptor kappa 1): biochemical pActivity 5.44
- HRH2 (histamine receptor H2): biochemical pActivity 4.79
- HTR2B (5-hydroxytryptamine receptor 2B): biochemical pActivity 5.44
- SCN10A (sodium voltage-gated channel alpha subunit 10): blocker; drug target
- SCN2A (sodium voltage-gated channel alpha subunit 2): blocker; drug target
- SCN5A (sodium voltage-gated channel alpha subunit 5): blocker; drug target
- SCN8A (sodium voltage-gated channel alpha subunit 8): blocker; drug target
- HTR2A (5-hydroxytryptamine receptor 2A): biochemical pActivity 6.99; cellular pActivity 5.66
